Gene list: LSM5
Species: Saccharomyces cerevisiae
Database: YeastEnrichr library PPI Hubs BioGRID 2018
Set type: interaction partners of the named gene

Genes (63):
ALY2, BRR2, CCR4, CLF1, CWC21, DCP1, DHH1, FOB1, GCD11, GCN3, GDB1, GIS2, GNT1, IML1, LSM1, LSM2, LSM3, LSM4, LSM5, LSM6, LSM7, LSM8, MFA2, MLP2, MPT5,
MRM1, NEO1, NOT3, PAT1, PGK1, PRP24, PRP4, PRP6, PRP8, RPA135, RPL1A, RPL28, RPL41A, RPP2B, RPS26B, RPS6A, RRD2, SCD6, SHM2, SLF1, SLM5, SMB1, SMD2, SMX2, SMY2,
SNR6, SNU114, SNU66, SRO9, SSB2, STE6, TRM3, VAM6, XRN1, YFL066C, YGR210C, YHL008C, YNL092W
